Mitochondrial malic enzyme reduced
Homo sapiens, Human Phenotype Ontology gene annotations

Identifier: HP:0003232
Synonyms: Decreased mitochondrial malic enzyme
Parent terms: is a Abnormality of mitochondrial metabolism

Genes with this phenotype in their diseases (1):
- FXN (frataxin): Friedreich ataxia 2 (OMIM:601992); Friedreich ataxia 1 (OMIM:229300)
